Organism: Caenorhabditis elegans
Source: WormEnrichr library Coexpression Predicted GO Biological Process 2018
Set type: genes predicted for the term from their co-expression with genes already linked to it

Genes (185):
egl-8, dys-1, lin-17, kpc-1, gap-1, unc-44, mca-2, lin-2, rig-6, unc-41, zfh-2, unc-2, lin-59, mrp-1, rpm-1, egl-19, pde-6, unc-53, jac-1, F43B10.1, qui-1, F54D1.6, mlk-1, kin-29, tln-1,
aex-3, acy-3, slo-2, kin-36, nhl-1, bar-1, hlb-1, egl-2, ceh-18, ZC190.4, gcy-22, syd-1, unc-70, olrn-1, gpa-7, clip-1, cst-2, unc-73, unc-33, kin-20, unc-83, kin-1, che-3, unc-16, unc-49,
plc-1, dyn-1, rrc-1, unc-43, nep-2, unc-79, nhr-3, mca-3, grh-1, unc-14, unc-80, dgk-1, vab-10, aat-5, gon-2, pde-4, myrf-2, fut-8, apa-2, hlh-30, shn-1, jnk-1, unc-103, lad-2, egl-30,
acy-1, sup-37, tsp-14, zag-1, dep-1, unc-82, cccp-1, abts-3, vhp-1, jph-1, mig-6, eef-1A.2, egl-15, klc-2, soc-2, dyc-1, pat-12, vab-19, unc-64, syg-1, unc-68, eps-8, gpcp-1, cpna-1, jmjd-3.1,
mec-1, mef-2, let-805, ncr-1, pry-1, dre-1, cca-1, tpa-1, dlk-1, deb-1, unc-52, myrf-1, cpna-5, eff-1, par-1, gid-2, nlg-1, bug-1, tub-2, unc-7, magi-1, let-756, egl-44, madf-9, B0198.3,
unc-104, tag-343, kin-2, nkb-1, kcc-2, daf-5, unc-36, ist-1, exc-7, plx-2, daf-12, unc-10, lin-18, ptp-3, F21D12.3, rbf-1, tax-6, unc-18, gbb-1, zoo-1, ace-2, frm-3, cfi-1, madd-2, ptl-1,
atgp-1, lin-14, pat-2, saeg-1, emb-9, egl-10, exc-5, lrk-1, unc-51, C14B9.2, camt-1, sem-4, mgl-2, uig-1, sma-9, twk-8, C24A8.6, T04B8.5, lgc-39, pdfr-1, unc-9, tom-1, hif-1, rbc-1, rgl-1,
lrch-1, tmc-1, unc-13, zfp-1, blmp-1, hda-4, spc-1, slo-1, feh-1, gon-1

Gene list: positive regulation of multicellular organism growth (GO:0040018)
